# rheumatic fever

Organism: Xenopus laevis
Source: Alliance of Genome Resources disease annotations
Evidence codes: IEA electronic annotation

A connective tissue disease that develops from an antecedent Group A Streptococcal pharyngeal infection and has symptom carditis, has symptom polyarthritis, has symptom chorea, has symptom erythema marginatum, has symptom subcutaneous nodules, has symptom arthralgia, has symptom prolonged PR interval, and/or has symptom fever.

Associated genes (1):
- gc.S (group-specific component (vitamin D binding protein) S homeolog): implicated via orthology, IEA based on GC (Hsa)

Further genes annotated to more specific terms (13):
cd36.L, cd36.S, gsn.L, gsn.S, igf1.L, igf1.S, il10.L, il10.S, mmp9.2.L, mmp9.2.S, mmp9.S, vcam1.L, vcam1.S

Identifier: DOID:1586
Synonyms: Acute Articular Rheumatism; Acute Articular Rheumatisms; Acute Rheumatic Arthritides; Acute Rheumatic Arthritis; Acute Rheumatic Fever; Acute Rheumatic Fevers
Parent terms: is a rheumatic disease; is a arthritis; is a Streptococcal Infections
Child terms with annotated genes: rheumatic heart disease (13)
